Phenotype: increased circulating bilirubin level
Species: Rattus norvegicus
Database: Rat Genome Database, Mammalian Phenotype annotations
Description: increased concentration in the blood of the bile pigment bilirubin, normally found in the liver and in red blood cells
Identifier: MP:0005344
Synonyms: elevated circulating bilirubin level; hyperbilirubinaemia; hyperbilirubinemia
Parent terms: is a abnormal circulating bilirubin level

Genes whose perturbation gives this phenotype (3):
- Ugt1a1 (UDP glucuronosyltransferase family 1 member A1): PMID:16337205; PMID:1127102; PMID:20323028; 1 more
- Abcc2 (ATP binding cassette subfamily C member 2): PMID:19525466
- Atp7b (ATPase copper transporting beta): PMID:17303181
